Organism: Mus musculus
Source: Mouse Genome Informatics, Mammalian Phenotype annotations of single-gene genotypes

Genes whose perturbation gives this phenotype (11):
- Fgfr2 (fibroblast growth factor receptor 2): Fgfr2<tm3.1Lni>/Fgfr2<tm3.1Lni> PMID:12135917
- Otx2 (orthodenticle homeobox 2): Otx2<tm1Sia>/Otx2<+> PMID:7590242
- Foxc2 (forkhead box C2): Foxc2<tm1Miu>/Foxc2<tm1Miu> PMID:9409679
- Ski (ski proto-oncogene): Ski<tm1Cco>/Ski<tm1Cco> PMID:9284043
- Phc1 (polyhomeotic 1): Phc1<tm1Os>/Phc1<tm1Os> PMID:16024804
- Foxf2 (forkhead box F2): Foxf2<tm1Miu>/Foxf2<tm1Miu> PMID:12812790
- Vax1 (ventral anterior homeobox 1): Vax1<tm1Pgr>/Vax1<tm1Pgr> PMID:28771384
- Chuk (conserved helix-loop-helix ubiquitous kinase): Chuk<tm1Mka>/Chuk<tm1Mka> PMID:10195896; Chuk<tm1.1Mpa>/Chuk<tm1.1Mpa> PMID:17351639
- Sp3 (trans-acting transcription factor 3): Sp3<tm1Sus>/Sp3<tm1Sus> PMID:11472836
- Gsc (goosecoid homeobox): Gsc<tm1Pgr>/Gsc<tm1Pgr> PMID:9533949
- Apaf1 (apoptotic peptidase activating factor 1): Apaf1<ytj>/Apaf1<ytj> PMID:23892366

Further genes annotated to more specific terms (23):
Alx1, Arid5b, Arl6, Chrd, Csrnp1, Dlx5, Dlx6, Dyrk2, Fgfr3, Gli2, Irf6, Lmo4, Memo1, Mks1, Mn1, Ptch1, Schip1, Sgpl1, sho, Tiparp, Tmem107, Trps1, Zfp950

Phenotype: abnormal presphenoid bone morphology
any structural anomaly of the anterior part of the body of the sphenoid bone in front of the basisphenoid; it is usually a separate bone in the young or fetus, but becomes a part of the sphenoid in the adult
Identifier: MP:0004448
Parent terms: is a abnormal sphenoid bone morphology
Child terms with annotated genes: absent presphenoid bone (13); small presphenoid bone (19)
